Organism: Homo sapiens
Source: ChEA3, GTEx co-expression library
Content: the 300 genes whose expression follows the factor's most closely across GTEx samples

Co-expressed genes (300):
DIXDC1, ZBTB4, COX20, TNFSF12, ARHGEF25, ZMYND11, MPDZ, ZDHHC15, ERC1, ARHGEF17, C5orf24, SLC26A10P, KIAA1614, RBPMS, PDE5A, ZFP2, NUP50, MIR497HG, SSBP2, BMPR1A, MXRA7, IRAG1, SORBS1, DPYSL3, ZHX3,
TCF7L1, HECTD2, ZFYVE21, SKI, CCNK, WWTR1, ZNF781, FERMT2, MAGI2-AS3, ZNF704, RBFOX2, VPS45, XPA, ADD1, CBY1, SMAD9, ZNF280D, LMOD1, CC2D2A, UTP18, SELENOM, CDC42BPA, EFTUD2, AREL1, MINDY2,
TRPC1, PCDHB10, SRPK1, MSRB3, LZTS2, PCDHB14, MRGPRF-AS1, RNF180, PPP1CA, CBX7, FBXL7, ZNF532, C3orf70, FGFR1, CCND2-AS1, ADAMTSL3, NPR2, RIMKLB, PHF2, ZBTB10, PRUNE2, BRMS1, METTL24, PCDHB18P, LIMS2,
ABRACL, KANK2, PTMS, DIP2C, IGSF9B, SOD3, BAZ1A, PPP4C, LTBP3, CALD1, RRP12, LINC01266, RRAS, TGFB1I1, SMTN, RUNX1T1, C1QTNF2, CSTF1, NFIB, NIPA2, NXPH3, GATAD2A, A2M-AS1, CAPZA1, TMEM47,
ZNF471, LRCH2, DUS2, SLC35A2, TNRC6C, C1QTNF7, KLHL42, ZSCAN26, LINC01278, SPOP, MYOCD, AKT3, PPP1R12B, EID1, ZFPM2, KCNMB1, MYL9, DTX3, PLCB4, LPP, ILF2, LHFPL6, ITGA7, FOXP1, GCC1,
MICAL3, SGCE, EZH2, C1orf54, DEF6, PPP1R12A, CRTAP, CPXM2, CYP2U1, AAGAB, ZNF358, DDX28, CHAF1A, PER3, RUSC2, ZDHHC24, CZIB, MIR100HG, TFIP11, GPR21, LURAP1, CYB561D2, KCNQ4, PYGB, GARNL3,
ZBED8, ITGA9, FDXACB1, ILK, BBS1, PKD2, BAX, PCDHB9, CTIF, DNM2, ARPC5L, RHBDF2, DENND2D, ZNF727, ALYREF, SCARA3, FZD7, FAM20B, PCDHB6, DNAJC14, PPP1R14A, DMPK, CSRP1, MYH11, IRAK1,
ARID3A, SPEG, CLN6, PGBD1, TACC3, JAM3, ZNF217, CRYZL1, ZFTA, PSMA5, PRORP, TMEM102, DCUN1D4, H2AZ2, SETBP1, RFC2, RASL12, ZNF251, WRAP53, MARK1, MRGPRF, PRDM11, NPM3, ANGPTL1, TTC28-AS1,
PGM5, ZNF835, VTI1A, MAD2L1BP, CSPG4, WDR55, CRTC3, LIFR-AS1, LYPLA2, GUCY1A1, MARVELD1, PABPC4L, PCDHB12, POC1A, ITPR1, ANKRD6, RMI2, PCDH7, PCNP, TBC1D22A, LCA5, DPP3, STYXL1, GFOD3P, TUT7,
PTBP2, HASPIN, CAVIN1, ANKS1A, TDP1, SRSF9, CIAO1, KLHDC1, FARSA, ZNF34, KIF7, GEMIN7, DORIP1, SGCB, CCDC102A, ARPC2, DDIAS, PPAN, SH3BP1, PALLD, PDZRN3, VAMP4, SOBP, FMN1, PTCHD1,
KLHL23, PDE1A, PTGIS, CPSF3, ARMCX1, GPN1, RTL8A, ZNF101, VEGFB, ELF4, YRDC, KANK1, CTR9, ZDHHC12, RCC1, ACTA2-AS1, TRIM25, PTBP3, ARHGAP10, PRICKLE2, ADPGK, UBALD2, CUX1, TAF10, FAM219B,
DACT3, FLNA, PDCD11, ZNF615, VHL, PLEKHA3, FANCD2, RNF126, PTRH2, ESYT2, JAM2, PWP2, TNS1, APEX2, RNASEH2A, BAK1, RBMS3, GLIS2, SESTD1, ZSCAN18, CAB39L, EIF1AD, RNASEH2C, OXLD1, ADARB1

Transcription factor: NFIA (nuclear factor I A)
